Organism: Homo sapiens
Source: CellMarker 2.0
Tissue: Bone marrow
Condition: Multiple Myeloma

Marker genes (3):
- CD19 (CD19 molecule): experiment (PMID 35297204)
- CD79A (CD79a molecule): experiment (PMID 35297204)
- MS4A1 (membrane spanning 4-domains A1): experiment (PMID 35297204)

Cell type: B cell, Bone marrow, Multiple Myeloma
Cell Ontology: CL:0000236
Papers: Single-cell RNA-seq reveals clonal diversity and prognostic genes of relapsed multiple myeloma. Clinical and translational medicine 2022 (PMID 35297204)
